actin filament capping (GO:0051693)
Homo sapiens, miEAA, GO Annotations indirect mature

microRNAs (79):
- hsa-miR-103b
- hsa-miR-1226-5p
- hsa-miR-124-3p
- hsa-miR-1267
- hsa-miR-1277-5p
- hsa-miR-129-5p
- hsa-miR-1304-5p
- hsa-miR-1323
- hsa-miR-182-3p
- hsa-miR-190a-3p
- hsa-miR-2054
- hsa-miR-2110
- hsa-miR-224-3p
- hsa-miR-3126-5p
- hsa-miR-3150a-3p
- hsa-miR-3163
- hsa-miR-3194-3p
- hsa-miR-329-3p
- hsa-miR-335-5p
- hsa-miR-362-3p
- hsa-miR-367-5p
- hsa-miR-3672
- hsa-miR-3941
- hsa-miR-410-3p
- hsa-miR-4260
- hsa-miR-4271
- hsa-miR-4423-5p
- hsa-miR-450a-2-3p
- hsa-miR-4510
- hsa-miR-4524a-3p
- hsa-miR-4533
- hsa-miR-4698
- hsa-miR-4725-3p
- hsa-miR-4734
- hsa-miR-4747-5p
- hsa-miR-4789-3p
- hsa-miR-4789-5p
- hsa-miR-4797-5p
- hsa-miR-5002-5p
- hsa-miR-5007-5p
- hsa-miR-5011-5p
- hsa-miR-5196-5p
- hsa-miR-522-3p
- hsa-miR-548a-3p
- hsa-miR-548an
- hsa-miR-548ar-3p
- hsa-miR-548az-3p
- hsa-miR-548e-3p
- hsa-miR-548f-3p
- hsa-miR-548o-3p
- hsa-miR-5572
- hsa-miR-558
- hsa-miR-5582-3p
- hsa-miR-5691
- hsa-miR-584-3p
- hsa-miR-593-3p
- hsa-miR-603
- hsa-miR-6127
- hsa-miR-6129
- hsa-miR-6130
- hsa-miR-6133
- hsa-miR-6501-5p
- hsa-miR-6728-3p
- hsa-miR-6734-5p
- hsa-miR-6763-5p
- hsa-miR-6780b-5p
- hsa-miR-6805-3p
- hsa-miR-6810-5p
- hsa-miR-6828-3p
- hsa-miR-6834-5p
- hsa-miR-6857-5p
- hsa-miR-6864-3p
- hsa-miR-6875-5p
- hsa-miR-744-3p
- hsa-miR-767-3p
- hsa-miR-8055
- hsa-miR-8080
- hsa-miR-8485
- hsa-miR-9500
